Pathway: Intrinsic Pathway of Fibrin Clot Formation
Species: Rattus norvegicus
Database: Reactome, Enrichment Map gene sets
Identifier: R-RNO-140837.1
Note: members projected from human orthologs

Genes (22):
Gp5, A2m, Klkb1, F2, Serpina5, Gp9, Serping1, Gp1ba, Pros1, Serpind1, Prcp, Serpine2, Gp1bb, C1qbp, F10, Serpinc1, F11, F12, Proc, F9, F8, Kng1
